GO term: anaphase-promoting complex
Species: Candida parapsilosis CDC317
Database: Gene Ontology annotations
Description: A ubiquitin ligase complex that degrades mitotic cyclins and anaphase inhibitory protein, thereby triggering sister chromatid separation and exit from mitosis. Substrate recognition by APC occurs through degradation signals, the most common of which is termed the Dbox degradation motif, originally discovered in cyclin B.
Identifier: GO:0005680
Synonyms: anaphase promoting complex; cyclosome
Parent terms: is a nuclear ubiquitin ligase complex; is a cullin-RING ubiquitin ligase complex
Aspect: cellular component
Evidence codes: IEA electronic annotation

Genes annotated directly: part of, IEA (4):
CPAR2_501670 CPAR2_601390 CPAR2_802090 CTA6
